Organism: Homo sapiens
Source: Harmonizome dataset DISEASES Text-mining Gene-Disease Association Evidence Scores
Set type: disease
Association: gene-disease associations from automated text-mining of biomedical literature
Measurement: association by text-mining

Genes (7):
PIK3CA FTL FTH1 PDPN NRAS KRAS HRAS

Gene set: aggressive digital papillary adenocarcinoma
